Relations of Homo sapiens ARFRP1 in curated interaction databases, through Pathway Commons

ARFRP1 interacts with ABCD3 (BioGRID) [PMID 35844135]; ACBD5 (BioGRID) [PMID 35844135]; AP1G1 (BioGRID) [PMID 23326640]; AP1M1 (BioGRID) [PMID 23326640]; CCT8 (BioGRID) [PMID 35844135]; CLTA (BioGRID) [PMID 35271311]; CYTH1 (BioGRID/HPRD) [PMID 10092663]; GLP1R (BioGRID) [PMID 23864651]; GOLGA5 (BioGRID) [PMID 35844135]; GORASP2 (BioGRID) [PMID 35844135]; GPR107 (BioGRID) [PMID 35271311]; HNRNPH1 (BioGRID) [PMID 26760575]; KRT2 (BioGRID) [PMID 35844135]; LEMD3 (BioGRID) [PMID 35844135]; MAVS (BioGRID) [PMID 35844135]; MAX (BIND) [PMID 12808131]; MYC (BIND) [PMID 12808131]; PIH1D1 (BioGRID) [PMID 35844135]; SEC24B (BioGRID) [PMID 35844135]; SLFN13 (BioGRID) [PMID 35844135]; SMAD4 (BIND/HPRD) [PMID 15761153]; SQSTM1 (BioGRID) [PMID 35844135]; SRPRB (BioGRID) [PMID 35844135]; TMED10 (BioGRID) [PMID 35271311]; TMPO (BioGRID) [PMID 35844135].
ARFRP1 interacts with TRIM25 (BioGRID) [PMID 29117863]; VANGL2 (BioGRID) [PMID 23326640].